Organism: Mus musculus
Source: TFLink, small- and large-scale evidence

Targets (1268):
1600014C23Rik, 1700009N14Rik, 2310057M21Rik, 2410002F23Rik, 4930583I09Rik, 4932414N04Rik, 6430548M08Rik, 9230109A22Rik, Aadac, Aadacl2, Aadacl2fm1, Aadacl2fm3, Aasdh, Aasdhppt, Abcb1b, Abcb5, Abcc10, Abcg2, Abl1, Abtb1, Acbd4, Acd, Aco2, Acot10, Acoxl,
Actr3, Adam22, Adam23, Adam9, Adar, Adck5, Adgrl2, Adgrl4, Adgrv1, Adh6b, Adnp, Adsl, Agrn, Agtpbp1, Ahcy, Ahcyl1, Ahcyl2, Ahi1, Aim2, Aimp1, Ak6, Akap10, Alcam, Alg13, Alg2,
Alg6, Alyref2, Amt, Anapc13, Anapc15, Ank2, Ankef1, Ankhd1, Ankrd17, Ankrd22, Ankrd37, Ankrd6, Anxa1, Ap1s2, Ap3d1, Ap4s1, Apba2, Apmap, Aqr, Arap2, Arfgef1, Arhgap1, Arhgap15, Arhgap28, Arhgap29,
Arhgap32, Arhgef26, Arid1a, Arl6, Armc8, Arpc2, Arpc5, Arpp21, Ascc2, Asxl2, Atad2, Atf5, Atg10, Atg2a, Atg3, Atg5, Atosb, Atp2a2, Atp5pb, Atp6v0c, Atp6v0d1, Atp6v1b2, Atp6v1d, Atp6v1f, Avl9,
B3galnt2, Bag6, Bahcc1, Bank1, BC049762, Bcas2, Bcas3, Bcl2l2, Bcs1l, Bicd1, Birc2, Birc5, Birc6, Blcap, Bltp1, Bmpr1a, Bmpr1b, Brms1l, Btbd10, Btf3l4, Btla, Cage1, Calcr, Camk2d, Capn7,
Casp4, Cbfa2t3, Cbx8, Ccar1, Ccdc126, Ccdc13, Ccdc141, Ccdc86, Ccdc88a, Ccnk, Ccnl1, Ccser1, Cdadc1, Cdc7, Cdca7l, Cdh10, Cdh20, Cdh8, Cdipt, Cdiptos, Cdk10, Cdk14, Cdk20, Cdk2ap1, Cdk5rap2,
Cdt1, Cebpz, Cep112, Cep290, Cep63, Cep95, Cfap20, Cfap300, Cfap44, Cfap97, Cherp, Chi3l1, Chid1, Chil6, Chmp2b, Chmp7, Cipc, Cited2, Clca3a2, Clec4d, Clhc1, Clk4, Cltc, Clvs1, Cmss1,
Cngb3, Cnot12, Cnot4, Cnot8, Cnst, Cntln, Cntn1, Cntn3, Cntnap4, Cobll1, Cog6, Col11a1, Col28a1, Col3a1, Col4a5, Commd4, Cop1, Copg1, Coq3, Coro1b, Cox18, Cp, Cpeb3, Cplane1, Cpne1,
Cripto, Crisp4, Crtc1, Csde1, Csmd3, Csn1s1, Csn1s2a, Csn2, Csn3, Csnk1a1, Csrnp3, Cstf3, Ctsa, Cttnbp2, Cul3, Cwc22, Cyp2b10, Cyp2c50, Cysltr1, D3Ertd751e, Dars1, Dbi, Dclk1, Dcp1a, Dcph1,
Dctn6, Ddx18, Ddx20, Ddx51, Ddx56, Dedd2, Defb41, Dennd5b, Dennd6a, Deup1, Dgki, Dhcr7, Dhx34, Dhx36, Dhx38, Diaph1, Dlc1, Dlg1, Dll1, Dlx1, Dmrta1, Dnaaf10, Dnai1, Dnajc1, Dnajc24,
Dock10, Dock7, Dok6, Dpf2, Dph6, Dpm1, Dpyd, Dpysl3, Dthd1, Dtwd1, Dus1l, Dusp6, Dvl2, Dzip3, Eapp, Ect2, Eda2r, Efcab10, Efcab7, Egr2, Eif2a, Eif2s1, Eif3k, Eif5a, Ell,
Elmod3, Elovl4, Elp4, Emg1, Eml5, Enah, Entpd1, Entpd6, Epc1, Ephb4, Epm2aip1, Eprs1, Erc1, Ercc2, Eri2, Erlin2, Esco1, Esp1, Etnk2, Etv1, Etv5, Ezh2, Fabp2, Faf1, Fam168a,
Fam219a, Fam227b, Fam98a, Fancl, Fancm, Farsb, Fastkd2, Fau, Fbxl17, Fbxo47, Fbxo5, Fcho2, Fez1, Fez2, Fgd4, Fmn2, Fnbp4, Fndc3a, Focad, Foxp2, Fra10ac1, Frem1, Frmd4b, Frzb, Fsip2l,
Fyb1, Fyttd1, Fzd8, Fzr1, G2e3, Gabpb2, Gabrg2, Gadd45a, Gadd45g, Galnt1, Galnt3, Galntl6, Garin3, Garin5a, Gas1, Gas7, Gatc, Get1, Get4, Gfral, Ghitm, Gid8, Gigyf2, Gin1, Gk,
Glb1, Glb1l, Glcci1, Glmn, Glrb, Glud1, Glyr1, Gm10985, Gm11111, Gm11939, Gm16223, Gm20458, Gm20521, Gm28036, Gm28557, Gm29106, Gm43638, Gnat3, Gnb1l, Gnrhr, Golga5, Golga7, Golph3, Gpatch8, Gpbp1,
Gpr141, Gpr85, Grb14, Grb2, Grik2, Gsap, Gsk3b, Gspt1, Gss, Gtf2a2, Gtf2f2, Gtpbp1, H4c1, Hat1, Haus4, Hbp1, Hc, Hdac9, Hectd2, Herc1, Hibadh, Hip1, Hmbox1, Hmgb2, Hnrnpd,
Hnrnph1, Hnrnph3, Hnrnpk, Hnrnpu, Homer1, Hook2, Hpgds, Hsd17b12, Hsp90aa1, Hycc1, Iars1, Ibtk, Icos, Ifna1, Ifna5, Ift46, Ift57, Ift74, Ift88, Iftap, Ighv7-4, Igkv1-131, Igkv10-94, Igkv10-95, Igkv10-96,
Igkv11-125, Igkv4-57, Igkv4-58, Igkv4-61, Igkv4-74, Igkv4-78, Igkv4-81, Igkv4-91, Igkv5-43, Igkv5-45, Il12rb2, Il17d, Il3ra, Il4i1, Ilf3, Inpp4b, Ints13, Ipp, Iqck, Iqub, Ireb2, Ist1, Jazf1, Jmjd1c, Kbtbd12,
Kbtbd3, Kcnt2, Kctd8, Kdm1a, Kdm2b, Kdm5c, Kdm6a, Kel, Kera, Khdrbs1, Kifap3, Klhl11, Klhl13, Klhl15, Klhl32, Klhl9, Krit1, Krtap13-1, Krtap19-3, Krtap4-1, Krtap4-2, Krtap4-9, Krtap6-6, Lactb2, Lamtor1,
Lamtor2, Lancl2, Larp7, Lasp1, Leng8, Lfng, Lgr4, Lgr5, Lingo2, Litaf, Lmo3, Lmo4, Lnpk, Loricrin, Lox, Lrba, Lrpprc, Lrrc9, Lsm3, Lsm6, Lsm7, Macrod2, Mad2l1, Mageb18, Magi2,
Man1b1, Map2, Map2k2, Map2k5, Map2k7, Map4k1, Map4k4, Mapk6, Mark2, Maskbp3, Mat2b, Matr3, Mbd2, Mbd5, Mblac2, Mbnl1, Mbp, Mcmdc2, Mcoln1, Mcts1, Mdm4, Me1, Med13, Med6, Mef2c,
Megf8, Mei4, Mepce, Met, Mettl14, Mettl2, Mfsd1, Mgat4c, Micu1, Mid1, Mien1, Mindy3, Mink1, Mipol1, Mknk2, Mlc1, Mlh1, Mlh3, Mllt11, Mllt3, Mms22l, Mnt, Mob3c, Morn5, Mpdu1,
Mptx1, Mptx2, Mpz, Mrpl17, Mrpl32, Mrpl49, Mrps33, Mrps9, Ms4a7, Msl2, Msra, Mtbp, Mtch2, Mtf2, Mthfsd, Mtmr2, Mtmr6, Mtpn, Mvb12b, Myef2, Myf5, Myh14, Myl12a, Myo16, Myo3a,
Myo9a, Nacc2, Nadsyn1, Nae1, Nampt, Nap1l3, Napb, Nat10, Nbea, Nbr1, Ncaph, Nckap5, Ndc80, Ndufa6, Ndufa8, Ndufaf6, Ndufaf7, Nebl, Nectin3, Neurl2, Nf2, Nfat5, Nfia, Nfxl1, Nfya,
Nhsl1, Nipsnap3a, Nktr, Nmbr, Nmd3, Nmt2, Noc4l, Nolc1, Nomo1, Nop58, Npvf, Nr1d2, Nr2f2, Nr5a2, Nrarp, Nrip1, Nrxn1, Nrxn2, Nsfl1c, Nsmce2, Nsmce3, Nudcd3, Nup133, Nup153, Nup35,
Nup50, Nup50l, Nup93, Nus1, Nwd1, Oard1, Ocln, Odam, Ogg1, Olfr13, Omd, Or10ag2, Or10ag54, Or10ag56, Or10al6, Or10d3, Or10h28, Or10j3b, Or10x4, Or12e10, Or12e14, Or12e7, Or12e8, Or12k7, Or13c3,
Or13g1, Or13n4, Or14c41, Or14j2, Or1j12, Or1j15, Or1n1, Or2a52, Or2ad1, Or2g1, Or2h1, Or2n1d, Or2p2, Or2q1, Or4a2, Or4a27, Or4a76, Or4a78, Or4c103, Or4c105, Or4c106, Or4c11, Or4c111, Or4c115, Or4c118,
Or4c119, Or4c11c, Or4c122, Or4c15b, Or4f4b, Or4g17, Or4k41, Or4l1, Or4l15, Or4n4, Or4p19, Or4p20, Or4p21, Or51a39, Or51aa2, Or51ag1, Or51e2, Or51f1, Or51f1d, Or52a33, Or52d13, Or52e8b, Or52s1, Or56b2, Or56b35,
Or5ac16, Or5ac19, Or5ac22, Or5ac25, Or5b113, Or5be3, Or5d41, Or5d47, Or5m10, Or5m12, Or5m3, Or5m3b, Or5p57, Or5p6, Or5p68, Or5p79, Or5t15, Or5w17, Or5w18, Or6c219, Or6c33, Or6c38, Or6c68, Or6c69b, Or6c70,
Or6c74, Or6c76, Or6n1, Or6x1, Or7e173, Or7e176, Or8b3, Or8b47, Or8b57, Or8b9, Or8d4, Or8g18, Or8g23, Or8g24, Or8g27, Or8g28, Or8g32, Or8g33, Or8g34, Or8g35, Or8h8, Or8h9, Or8k18, Or8k20, Or8k23,
Or8k24, Or8k32, Or8u8, Or8u9, Or9g4b, Or9k2b, Or9m2, Or9r7, Oser1, Otor, Otud5, Otx2, P2ry1, P3h1, Pa2g4, Pacrg, Pacsin3, Pafah1b2, Pagr1a, Pagr1b, Pakap, Palld, Pam16, Pank2, Pank4,
Pard6a, Park7, Parp6, Patj, Pax6, Paxbp1, Pbld1, Pbld2, Pbx3, Pcca, Pcdha2, Pcdhac1, Pcdhb11, Pcdhb2, Pcdhb5, Pcf11, Pcmtd1, Pcnp, Pcnx4, Pcyt1b, Pdcd5, Pdcd6ip, Pde1a, Pde4b, Pde8b,
Pds5a, Pdzph1, Pdzrn4, Peak1, Pelp1, Pex3, Pex7, Pfn4, Pgap1, Phb2, Phc3, Phf19, Phf21b, Phf5a, Phlpp1, Phlpp2, Phyh, Pigp, Pip4k2a, Pipox, Pitx2, Pkig, Pkn2, Plcb4, Plppr2,
Plxdc2, Pmch, Pnpla8, Pole4, Polh, Polr1f, Polr2a, Polr3b, Polr3g, Postn, Pot1a, Pot1b, Potefam1, Pou2f1, Pou6f1, Ppdpf, Ppef2, Pphln1, Ppig, Ppp1cb, Ppp2r3a, Ppp2r3d, Ppp3cb, Ppp4r1, Prickle2,
Prkacb, Prkar1a, Prkar1b, Prkg1, Prkrip1, Prmt9, Prpf3, Prrc2a, Psenen, Psma2, Psmd5, Psmg1, Ptbp3, Ptgr2, Pth, Ptpn22, Ptpn23, Ptpn4, Ptprj, Ptprr, Pts, Pttg1ip, Pum3, Purb, Pwwp2a,
Pxn, Qtman, R3hdm1, Rab10, Rab27b, Rab3gap1, Rab5a, Rabgap1l, Rad17, Rad18, Rad23a, Rad51b, Rad9a, Ralgapa2, Rap2b, Rapgef6, Rasal2, Rb1cc1, Rbm12, Rbm25, Rbm39, Rbm46, Rbm8a, Rbms1, Rcbtb1,
Reps1, Retreg3, Retsat, Rfesd, Rfx3, Rfx4, Rfxap, Rgs3, Rhobtb1, Rimkla, Rmnd1, Rnf169, Rnf2, Rngtt, Robo2, Rpap2, Rpl23, Rpl5, Rps27a, Rps27l, Rps5, Rps6kb1, Rps6kb2, Rps7, Rragb,
Rras, Rras2, Rtf2, Rtkn2, Rtn4, Rwdd3, Sack1b, Sall3, Sash1, Satb1, Sbds, Scaf1, Scamp3, Scfd2, Scgb3a2, Scn5a, Scn9a, Scrn1, Scyl3, Sdcbp, Sde2, Sdhb, Sdk1, Sec61b, Selenoi,
Selenot, Sema6d, Serpinb5, Serpine2, Setd3, Sf3b1, Sf3b6, Sfpq, Sgms1, Sgo1, Sgta, Sh2b1, Sh3gl1, Shmt2, Shprh, Sinhcaf, Skint1, Skint10, Skint11, Skint9, Slc15a2, Slc19a2, Slc22a15, Slc22a26, Slc25a12,
Slc25a18, Slc25a39, Slc35a5, Slc38a10, Slc38a7, Slc40a1, Slc4a10, Slc5a6, Slc61a1, Slc9b2, Slco5a1, Slit2, Sltm, Smad1, Smap2, Smarca4, Smchd1, Smcr8, Smim11, Snap25, Snapc5, Snn, Sntg1, Snx8, Sorbs2,
Sox4, Spag9, Spam1, Spata4, Spata6, Spcs3, Spg7, Spink14, Spmip8, Sppl2b, Spred1, Sptbn1, Sqor, Srpk2, Srrm3, Srrm4, Srsf1, Srsf11, Ssbp3, Ssr3, Ssu72, St13, St7, Stat3, Stim2,
Stk39, Strbp, Stx16, Stxbp5l, Sucla2, Sucnr1, Suco, Sulf1, Sult1e1, Sumf1, Sumf2, Surf6, Swt1, Synpo2, Synpr, Sys1, Taf9, Tafa1, Taok1, Tarbp2, Tas2r102, Tas2r103, Tas2r109, Tas2r120, Tas2r122,
Tas2r129, Tas2r140, Tax1bp1, Tbc1d15, Tbl2, Tbx18, Tceal3, Tcf12, Tcf4, Tcte2, Tdrd3, Tdrd7, Teddm2, Tef, Tenm4, Tent5a, Tesl1, Tet2, Tex10, Tex16, Tfb2m, Tfdp2, Tfec, Thap12, Thap7,
Thoc1, Thoc2, Thop1, Thrap3, Thsd7a, Tia1, Timm44, Timm50, Timm9, Tlcd2, Tle4, Tm2d2, Tmc3, Tmcc1, Tmed3, Tmed4, Tmeff2, Tmem106b, Tmem126b, Tmem219, Tmem229a, Tmem260, Tmem39b, Tmem41b, Tmem69,
Tmppe, Tmprss11a, Tmprss11e, Tmtc3, Tmx1, Tnfrsf21, Tnfrsf9, Tnip1, Tomm20, Top3a, Toporsl, Tpk1, Tpp1, Tpp2, Tpst2, Trak1, Trappc8, Trdn, Trgj2, Triap1, Trim44, Triobp, Trip12, Trp53rka, Trp53rkb,
Trpm7, Tspyl4, Ttc21b, Ttc23, Ttc3, Ttc32, Tubd1, Tubg1, Tubgcp4, Tut1, Tut4, Txnl4b, Tyr, Tyw1, Tyw2, U2af1l4, U2surp, Ubac2, Ube3c, Ubn1, Ubn2, Ubqln4, Ubr3, Ubr4, Ubxn7,
Ugcg, Uggt2, Ugt2b37, Uqcrc1, Urgcp, Uri1, Uso1, Usp3, Usp32, Usp34, Usp36, Vac14, Vamp1, Vcan, Vdac1, Vgll4, Vip, Vmn1r181, Vmn1r184, Vmn1r217, Vmn1r232, Vmn1r30, Vmn1r73, Vmn1r8, Vmn1r83,
Vmn1r9, Vmn2r106, Vmn2r117, Vmn2r24, Vmn2r66, Vmn2r67, Vmn2r68, Vmn2r70, Vmn2r73, Vmn2r79, Vmn2r84, Vmn2r85, Vmn2r86, Vmn2r87, Vmn2r98, Vmp1, Vps11, Vps33a, Vps45, Vps50, Vps54, Washc2, Washc4, Washc5, Wbp2,
Wdpcp, Wdr26, Wdr45b, Wdr64, Wdr75, Wdr77, Wdsub1, Wipi2, Wwtr1, Xiap, Xpc, Xpnpep3, Xpo5, Xrcc1, Xrn2, Ythdc1, Ythdc2, Ythdf3, Zbtb20, Zbtb44, Zc3h11d, Zc3h12b, Zc3h8, Zcwpw1, Zdhhc21,
Zeb2, Zfc3h1, Zfp142, Zfp280d, Zfp300, Zfp326, Zfp346, Zfp384, Zfp385b, Zfp407, Zfp408, Zfp428, Zfp512, Zfp616, Zfp617, Zfp629, Zfp639, Zfp64, Zfp653, Zfp696, Zfp708, Zfp710, Zfp804b, Zfp941, Zfp948,
Zfp958, Zfp988, Zfr, Zfyve16, Zfyve26, Zgrf1, Zkscan3, Zmiz2, Zmym4, Zmym6, Zng1, Zpbp, Zpbp2, Zpld1, Zranb1, Zscan29, Zswim2, Zxdc

Transcription factor: Pou3f1 (POU domain, class 3, transcription factor 1)
